# sacral vertebral cartilage condensation

Organism: Mus musculus
Source: Alliance of Genome Resources curated wild-type expression
Aspect: anatomical structure

Genes expressed here (35):
- 4930555G01Rik (RIKEN cDNA 4930555G01 gene): (TS23, RNA in situ) PMID:21267068
- C1qtnf3 (C1q and tumor necrosis factor related protein 3): (TS21, RNA in situ) PMID:11071891
- Chad (chondroadherin): (TS23, RNA in situ) PMID:21267068
- Clec3a (C-type lectin domain family 3, member a): (TS23, RNA in situ) PMID:21267068
- Dpp6 (dipeptidylpeptidase 6): (TS23, RNA in situ) PMID:21267068
- Dpt (dermatopontin): (TS23, RNA in situ) PMID:21267068
- Fam91a1 (family with sequence similarity 91, member A1): (TS23, RNA in situ) PMID:21267068
- Fhod3 (formin homology 2 domain containing 3): (TS23, RNA in situ) PMID:21267068
- Fosl2 (fos-like antigen 2): (TS23, RNA in situ) PMID:21267068
- Gata6 (GATA binding protein 6): (TS20, RNA in situ) PMID:18191120
- Gm16434 (predicted gene 16434): (TS23, RNA in situ) PMID:21267068
- Gm3099 (predicted gene 3099): (TS23, RNA in situ) PMID:21267068
- Gm6676 (predicted gene 6676): (TS23, RNA in situ) PMID:21267068
- Gpx7 (glutathione peroxidase 7): (TS23, RNA in situ) PMID:21267068
- H2-T10 (histocompatibility 2, T region locus 10): (TS23, RNA in situ) PMID:21267068
- H2-T22 (histocompatibility 2, T region locus 22): (TS23, RNA in situ) PMID:21267068
- Hoxa11 (homeobox A11): (TS23, RNA in situ) PMID:34010606
- Hoxc11 (homeobox C11): (TS23, RNA in situ) PMID:34010606
- Hoxc6 (homeobox C6): (TS20, RNA in situ) PMID:2458223
- Hoxd11 (homeobox D11): (TS23, RNA in situ) PMID:34010606
- Hoxd4 (homeobox D4): (TS20, RNA in situ) PMID:2576400
- Iqgap2 (IQ motif containing GTPase activating protein 2): (TS23, RNA in situ) PMID:21267068
- Klk10 (kallikrein related-peptidase 10): (TS23, RNA in situ) PMID:21267068
- Matn3 (matrilin 3): (TS23, RNA in situ) PMID:21267068
- Ndnf (neuron-derived neurotrophic factor): (TS23, RNA in situ) PMID:21267068
- Ogn (osteoglycin): (TS23, RNA in situ) PMID:21267068
- Pamr1 (peptidase domain containing associated with muscle regeneration 1): (TS23, RNA in situ) PMID:21267068
- Plod1 (procollagen-lysine, 2-oxoglutarate 5-dioxygenase 1): (TS23, RNA in situ) PMID:21267068
- Rarg (retinoic acid receptor, gamma): (TS23, RNA in situ) PMID:21267068
- Ribc2 (RIB43A domain with coiled-coils 2): (TS23, RNA in situ) PMID:21267068
- Sdc4 (syndecan 4): (TS23, RNA in situ) PMID:21267068
- Slc35e3 (solute carrier family 35, member E3): (TS23, RNA in situ) PMID:21267068
- Sorbs1 (sorbin and SH3 domain containing 1): (TS23, RNA in situ) PMID:21267068
- Srpx (sushi-repeat-containing protein): (TS23, RNA in situ) PMID:21267068
- Trpv4 (transient receptor potential cation channel, subfamily V, member 4): (TS23, RNA in situ) PMID:21267068

Further genes annotated to more specific terms (6):
- Hoxa5 (homeobox A5)
- Hoxc10 (homeobox C10)
- Hoxc5 (homeobox C5)
- Hoxc9 (homeobox C9)
- Hoxd8 (homeobox D8)
- Pax1 (paired box 1)

Identifier: EMAPA:18009
Parent terms: is a vertebral cartilage condensation; part of axial skeleton sacral region
Child terms with annotated genes: S1 vertebral cartilage condensation (6); S2 vertebral cartilage condensation (6)
